Congenital-onset Steinert myotonic dystrophy
Homo sapiens, Orphanet rare diseases and associated genes

Identifier: ORPHA:589821
Parent terms: is a Steinert myotonic dystrophy; is a Rare syndromic intellectual disability without multiple congenital anomalies/dysmorphic syndrome

Associated genes (1):
- DMPK (DM1 protein kinase): disease-causing germline mutation(s), PMID:31326502
